Organism: Rattus norvegicus
Source: Gene Ontology annotations
Aspect: biological process
Evidence codes: ISO sequence orthology

Genes annotated directly (1):
- P2rx7 (purinergic receptor P2X 7): acts upstream of or within, ISO

Further genes annotated to more specific terms (21):
- Adam8 (ADAM metallopeptidase domain 8)
- Bax (BCL2 associated X, apoptosis regulator)
- Bbc3 (Bcl-2 binding component 3)
- Ccl5 (C-C motif chemokine ligand 5)
- Cd24 (CD24 molecule)
- Cd274 (CD274 molecule)
- Cd47 (Cd47 molecule)
- Fnip1 (folliculin interacting protein 1)
- Icam1 (intercellular adhesion molecule 1)
- Ido1 (indoleamine 2,3-dioxygenase 1)
- Il10 (interleukin 10)
- Lgals5 (galectin 5)
- Myc (MYC proto-oncogene, bHLH transcription factor)
- Nfkbid (NFKB inhibitor delta)
- Pdcd7 (programmed cell death 7)
- Perp (p53 apoptosis effector related to PMP22)
- Siglec1 (sialic acid binding Ig like lectin 1)
- Tgfb2 (transforming growth factor, beta 2)
- Tp53 (tumor protein p53)
- Wnt5a (Wnt family member 5A)
- Zc3h8 (zinc finger CCCH type containing 8)

GO term: positive regulation of lymphocyte apoptotic process
Any process that activates or increases the frequency, rate or extent of lymphocyte death by apoptotic process.
Identifier: GO:0070230
Synonyms: up regulation of lymphocyte apoptosis; up-regulation of lymphocyte apoptosis; upregulation of lymphocyte apoptosis
Parent terms: is a regulation of lymphocyte apoptotic process; is a positive regulation of leukocyte apoptotic process
Regulates: positively regulates lymphocyte apoptotic process
Child terms with annotated genes: positive regulation of B cell apoptotic process (5); positive regulation of T cell apoptotic process (16)
